GO0007276 gamete generation
Homo sapiens, miEAA, miRWalk GO mature

microRNAs (30):
hsa-miR-425-5p, hsa-miR-21-5p, hsa-miR-192-5p, hsa-miR-30a-5p, hsa-miR-24-3p, hsa-let-7i, hsa-miR-331-3p, hsa-miR-769-5p, hsa-miR-29c-3p, hsa-miR-203a-3p, hsa-miR-155-5p, hsa-miR-96-5p, hsa-miR-26a-5p, hsa-miR-132-3p, hsa-miR-16-5p, hsa-miR-505-3p, hsa-miR-181a-5p, hsa-miR-124-3p, hsa-miR-598-3p, hsa-miR-9-5p, hsa-miR-30b-5p, hsa-miR-93-5p, hsa-miR-340-5p, hsa-miR-193b-3p, hsa-let-7b-5p,
hsa-miR-186-5p, hsa-miR-335-5p, hsa-miR-30d-5p, hsa-miR-30c-5p, hsa-miR-421
